Organism: Homo sapiens
Source: Human Phenotype Ontology gene annotations

Genes with this phenotype in their diseases (3):
- CYP11A1 (cytochrome P450 family 11 subfamily A member 1): Inherited isolated adrenal insufficiency due to partial CYP11A1 deficiency (ORPHA:289548, very frequent); 46,XY difference of sex development-adrenal insufficiency due to CYP11A1 deficiency (ORPHA:168558, very frequent)
- LHB (luteinizing hormone subunit beta): hypogonadotropic hypogonadism 23 with or without anosmia (OMIM:228300)
- SMS (spermine synthase): X-linked intellectual disability, Snyder type (ORPHA:3063, very rare)

Further genes annotated to more specific terms (11):
ALMS1, FSHB, GNAS, MC2R, MRAP, NNT, PDE11A, PRKAR1A, RBBP7, STAR, TXNRD2

Phenotype: Abnormality of the Leydig cells
Identifier: HP:0010789
Parent terms: is a Abnormal testis morphology
Child terms with annotated genes: Hypoplasia of the Leydig cells (1); Hyperplasia of the Leydig cells (2); Leydig cell neoplasia (8)
